# polarity specification of anterior/posterior axis

Organism: Macaca mulatta
Source: Gene Ontology annotations
Aspect: biological process
Evidence codes: IEA electronic annotation

Any process resulting in the establishment of polarity along the anterior/posterior axis.

Genes annotated directly (1):
- SHH (sonic hedgehog signaling molecule): involved in, IEA

Identifier: GO:0009949
Parent terms: is a specification of axis polarity; part of anterior/posterior axis specification
